Organism: Homo sapiens
Source: Harmonizome dataset HPO Gene-Disease Associations
Set type: phenotype
Association: gene-phenotype associations by mapping disease genes to disease phenotypes
Measurement: association by data aggregation

Genes (7):
GNAS, MRAP, POR, PDE11A, PRKAR1A, MC2R, AIP

Gene set: abnormality of circulating adrenocorticotropin level
An abnormal concentration of corticotropin in the blood. (Human Phenotype Ontology, HP_0011043)
Link: http://compbio.charite.de/hpoweb/showterm?id=HP:0011043
